Ovarian_Partheen06_30genes
Homo sapiens, GeneSigDB

Table 2. Genes more expressed in tumours from patients in the sub-group of survivors compared with the remaining tumours  with at least two-fold change and adjusted P-value <0.05  and in tumours from all survivors compared with tumours from deceased patients with adjusted P-value <0.2

Tissue: Ovarian
Study organism: Human
Platform: Custom Oligo Array
Source paper: PMID 16996261, Table21

Genes (21):
- ALS2 (alsin Rho guanine nucleotide exchange factor ALS2)
- BMERB1 (bMERB domain containing 1)
- CAPS (calcyphosine)
- CDH3 (cadherin 3)
- CLU (clusterin)
- DDX59 (DEAD-box helicase 59)
- DHCR7 (7-dehydrocholesterol reductase)
- DUX4 (double homeobox 4)
- EGR1 (early growth response 1)
- ITGB4 (integrin subunit beta 4)
- MUC5B (mucin 5B, oligomeric mucus/gel-forming)
- MUM1
- PLK2 (polo like kinase 2)
- PSD (pleckstrin and Sec7 domain containing)
- PTGS1 (prostaglandin-endoperoxide synthase 1)
- SCARA3 (scavenger receptor class A member 3)
- SEMA3B (semaphorin 3B)
- SLC1A1 (solute carrier family 1 member 1)
- SLC7A2 (solute carrier family 7 member 2)
- SORL1 (sortilin related receptor 1)
- TACC1 (transforming acidic coiled-coil containing protein 1)
